negative regulation of protein acetylation (GO:1901984)
Homo sapiens, miEAA, GO Annotations indirect mature

microRNAs (111):
- hsa-miR-346
- hsa-miR-1277-5p
- hsa-miR-190a-3p
- hsa-miR-221-3p
- hsa-miR-181a-5p
- hsa-miR-6083
- hsa-miR-5680
- hsa-miR-23b-3p
- hsa-miR-96-5p
- hsa-miR-3929
- hsa-miR-215-5p
- hsa-miR-99b-3p
- hsa-miR-425-5p
- hsa-miR-1297
- hsa-miR-142-5p
- hsa-miR-5692c
- hsa-miR-16-5p
- hsa-let-7f-1-3p
- hsa-miR-744-5p
- hsa-miR-27a-3p
- hsa-miR-26a-5p
- hsa-miR-3065-3p
- hsa-miR-616-5p
- hsa-miR-26b-5p
- hsa-miR-369-3p
- hsa-miR-449a
- hsa-miR-26a-1-3p
- hsa-miR-9-5p
- hsa-miR-181c-5p
- hsa-let-7f-2-3p
- hsa-miR-520c-3p
- hsa-miR-98-5p
- hsa-let-7c-5p
- hsa-miR-200c-3p
- hsa-miR-204-5p
- hsa-miR-92a-3p
- hsa-miR-199b-5p
- hsa-miR-135b-3p
- hsa-miR-222-3p
- hsa-miR-513a-3p
- hsa-miR-5011-5p
- hsa-miR-409-3p
- hsa-miR-5697
- hsa-miR-1910-5p
- hsa-miR-182-5p
- hsa-miR-29a-3p
- hsa-miR-548c-3p
- hsa-miR-129-1-3p
- hsa-miR-15a-5p
- hsa-miR-331-3p
- hsa-miR-1246
- hsa-miR-155-3p
- hsa-miR-449b-5p
- hsa-miR-6787-3p
- hsa-miR-29a-5p
- hsa-miR-1185-1-3p
- hsa-miR-92b-3p
- hsa-miR-4438
- hsa-miR-34a-5p
- hsa-miR-5683
- hsa-miR-128-3p
- hsa-miR-6806-5p
- hsa-miR-3606-3p
- hsa-miR-543
- hsa-miR-181b-5p
- hsa-miR-1185-2-3p
- hsa-miR-29c-3p
- hsa-let-7b-3p
- hsa-miR-4478
- hsa-miR-513c-3p
- hsa-miR-203a-3p
- hsa-miR-548at-5p
- hsa-miR-377-3p
- hsa-miR-138-5p
- hsa-miR-4643
- hsa-miR-5692b
- hsa-miR-4474-5p
- hsa-miR-33a-3p
- hsa-miR-8485
- hsa-miR-34a-3p
- hsa-miR-29b-3p
- hsa-miR-4465
- hsa-miR-124-3p
- hsa-miR-216a-5p
- hsa-miR-877-3p
- hsa-miR-383-3p
- hsa-miR-374a-5p
- hsa-miR-410-3p
- hsa-miR-199a-5p
- hsa-miR-15b-5p
- hsa-miR-98-3p
- hsa-miR-224-5p
- hsa-miR-217-5p
- hsa-miR-183-5p
- hsa-miR-374b-5p
- hsa-let-7a-3p
- hsa-miR-132-3p
- hsa-miR-195-5p
- hsa-miR-22-3p
- hsa-miR-409-5p
- hsa-miR-3674
- hsa-miR-4789-5p
- hsa-miR-942-5p
- hsa-miR-155-5p
- hsa-miR-373-3p
- hsa-miR-769-5p
- hsa-miR-501-5p
- hsa-miR-133b
- hsa-miR-8064
- hsa-miR-192-5p
- hsa-miR-126-3p
